Gene set: Follicular lymphoma
Species: Homo sapiens
Database: Enrichr library Rare Diseases GeneRIF Gene Lists
Set type: genes associated with a disease
Resource: https://www.ncbi.nlm.nih.gov/gene/about-generif

Genes (109):
- LEF1 (lymphoid enhancer binding factor 1)
- CX3CR1 (C-X3-C motif chemokine receptor 1)
- BCL2L11 (BCL2 like 11)
- CREBBP (CREB binding lysine acetyltransferase)
- PDCD1LG2 (programmed cell death 1 ligand 2)
- MAPK1 (mitogen-activated protein kinase 1)
- IL6 (interleukin 6)
- MCL1 (MCL1 apoptosis regulator, BCL2 family member)
- GCSAM (germinal center associated signaling and motility)
- RHOA (ras homolog family member A)
- GSTP1 (glutathione S-transferase pi 1)
- NFKB1 (nuclear factor kappa B subunit 1)
- EPHX1 (epoxide hydrolase 1)
- CDKN2A (cyclin dependent kinase inhibitor 2A)
- SHMT1 (serine hydroxymethyltransferase 1)
- HLA-DRB1 (major histocompatibility complex, class II, DR beta 1)
- CYP1A2 (cytochrome P450 family 1 subfamily A member 2)
- TCL1A (TCL1 family AKT coactivator A)
- PON1 (paraoxonase 1)
- CXCL8 (C-X-C motif chemokine ligand 8)
- CYP2C9 (cytochrome P450 family 2 subfamily C member 9)
- CXCL12 (C-X-C motif chemokine ligand 12)
- CXCL13 (C-X-C motif chemokine ligand 13)
- SOD2 (superoxide dismutase 2)
- MMP3 (matrix metallopeptidase 3)
- CDKN2B (cyclin dependent kinase inhibitor 2B)
- DAPK1 (death associated protein kinase 1)
- BAX (BCL2 associated X, apoptosis regulator)
- NQO1 (NAD(P)H quinone dehydrogenase 1)
- FCER2 (Fc epsilon receptor II)
- FCGR3A (Fc gamma receptor IIIa)
- FOXP3 (forkhead box P3)
- TNFSF13B (TNF superfamily member 13b)
- MME (membrane metalloendopeptidase)
- IL12B (interleukin 12B)
- PLK1 (polo like kinase 1)
- ERCC2 (ERCC excision repair 2, TFIIH core complex helicase subunit)
- IL21 (interleukin 21)
- TNFRSF14 (TNF receptor superfamily member 14)
- LEPR (leptin receptor)
- MS4A1 (membrane spanning 4-domains A1)
- SERPINA9 (serpin family A member 9)
- NAT2 (N-acetyltransferase 2)
- ICOS (inducible T cell costimulator)
- TNF (tumor necrosis factor)
- GSTT1 (glutathione S-transferase theta 1)
- TP53 (tumor protein p53)
- CYP1A1 (cytochrome P450 family 1 subfamily A member 1)
- BRCA2 (BRCA2 DNA repair associated)
- IL2RA (interleukin 2 receptor subunit alpha)
- MTR (5-methyltetrahydrofolate-homocysteine methyltransferase)
- STAT3 (signal transducer and activator of transcription 3)
- FCGR2A (Fc gamma receptor IIa)
- LTA (lymphotoxin alpha)
- BRAF (B-Raf proto-oncogene, serine/threonine kinase)
- FOXP1 (forkhead box P1)
- VEGFA (vascular endothelial growth factor A)
- XRCC1 (X-ray repair cross complementing 1)
- BCL6 (BCL6 transcription repressor)
- MKI67 (marker of proliferation Ki-67)
- NAT1 (N-acetyltransferase 1)
- GPX1 (glutathione peroxidase 1)
- MTHFR (methylenetetrahydrofolate reductase)
- CCND1 (cyclin D1)
- STAT6 (signal transducer and activator of transcription 6)
- CYP2E1 (cytochrome P450 family 2 subfamily E member 1)
- LMO2 (LIM domain only 2)
- IL21R (interleukin 21 receptor)
- TNFRSF13C (TNF receptor superfamily member 13C)
- LEP (leptin)
- BCL2 (BCL2 apoptosis regulator)
- IL1B (interleukin 1 beta)
- KMT2D (lysine methyltransferase 2D)
- CD274 (CD274 molecule)
- EZH2 (enhancer of zeste 2 polycomb repressive complex 2 subunit)
- NBN (nibrin)
- SLC19A1 (solute carrier family 19 member 1)
- MEF2B (myocyte enhancer factor 2B)
- IL4 (interleukin 4)
- MTOR (mechanistic target of rapamycin kinase)
- CD200 (CD200 molecule)
- MMP9 (matrix metallopeptidase 9)
- MYC (MYC proto-oncogene, bHLH transcription factor)
- SOX11 (SRY-box transcription factor 11)
- AICDA (activation induced cytidine deaminase)
- CD44 (CD44 molecule (IN blood group))
- RIPK1 (receptor interacting serine/threonine kinase 1)
- IL2 (interleukin 2)
- CBS (cystathionine beta-synthase)
- CXCR5 (C-X-C motif chemokine receptor 5)
- HLA-DQB1 (major histocompatibility complex, class II, DQ beta 1)
- CD40 (CD40 molecule)
- TNFRSF13B (TNF receptor superfamily member 13B)
- IRF4 (interferon regulatory factor 4)
- IL10 (interleukin 10)
- TYMS (thymidylate synthetase)
- PDCD1 (programmed cell death 1)
- TUBB3 (tubulin beta 3 class III)
- MPO (myeloperoxidase)
- IL1RN (interleukin 1 receptor antagonist)
- IGH (immunoglobulin heavy locus)
- MGMT (O-6-methylguanine-DNA methyltransferase)
- CYP1B1 (cytochrome P450 family 1 subfamily B member 1)
- XRCC3 (X-ray repair cross complementing 3)
- VDR (vitamin D receptor)
- BCL2L1 (BCL2 like 1)
- GSTM3 (glutathione S-transferase mu 3)
- NOS2 (nitric oxide synthase 2)
- WRN (WRN RecQ like helicase)
